Transcription factor: MLXIP (MLX interacting protein)
Species: Homo sapiens
Database: ChEA3 tissue library, brain
Content: genes co-expressed with the factor in samples of this tissue

Co-expressed genes (300):
STX16, RICTOR, SRRM2, LENG8, GIGYF1, PCNX4, ANKRD11, ZNF226, PLXNA3, NPIPB5, ZSWIM8, TSLIG3A, GOLGA8A, ABCA7, ARID1A, CROCC, MICAL1, NCOR2, SPEG, WASH5P, FGFR2, CREBBP, CCNL2, DMPK, KMT2D,
TRRAP, TNRC18, PAN2, PLEC, SUGP2, KRTAP5-1, YJEFN3, DOT1L, INTS1, LIME1, SRCAP, GOLGA8B, WNK2, ACIN1, EVL, PRRC2A, SLC34A3, ZMIZ1, RP11-1212A22.1, ADAMTS10, ZMIZ2, ATXN3, SPPL2B, MGRN1, NPIPB3,
GGT1, KMT2B, RP11-958N24.1, ANKRD52, MICAL3, SYMPK, POLR2A, CCDC57, PRKCSH, SNRNP70, PKD1P1, ANO8, ASCL1, ZNF471, AGRN, SH3BP2, MEIS3, SBK1, ARHGEF1, RAI1, MYH10, PTPN23, WDR90, CNOT12, SRRM3,
PLXNA1, NPLOC4, CC2D1A, CMIP, CPSF1, ACAP3, PRR12, ZNF276, RPS6KL1, ATXN2L, ACADVL, YLPM1, CCDC40, NPIPA1, RP11-231C14.4, MAN2C1, FBRS, POLE, CARM1, KDM5C, IDUA, SLC2A11, TRIOBP, KAT2A, DMWD,
CELSR3, PLXNB2, HLA-DQA1, RP11-206L10.2, MTCL2, CENPT, IL18BP, PKD1P6, MYLK3, MFAP1P1, CACNA1A, GSE1, FAM153B, LMBR1L, SHC2, DPYSL5, MNMIP1, TMEM259, ACTN4, MT-ND5, DRC4, MUC6, LRRK1, DBN1, OGFR,
TACC2, MROH7, DENND6B, FAM50A, MVP, SEMA6C, PANK3, RP11-295P9.13, ANKRD30BL, LRCH4, KIF21B, CIZ1, CFLAR, CYTH2, SCRIB, COL7A1, MAST2, NLGN2, NPIPB4, APC2, HDAC10, CHST12, GPS2P2, PI4KAP2, SPEN,
RP11-157L3.9, KDM6B, DLG5, TSC2, ILF3, MIDN, RPS11P1, CCDC78, CEP164, MYO9B, LAMA5, CIC, SMTN, LZTR1, LTBP3, ELAVL3, ZDHHC11B, AC026369.1, SCX, SRSF11, GATD1, SCAF1, RP11-536C10.3, PIWIL4, SFPQ,
SF1, BCL9L, GPC1, ARHGAP33, PLCG1, FOXP1, DNAH1, KDM2A, ZFHX3, SZT2, NUMA1, GRIK5, LMX1B, FASTK, SETD1B, PACS1, RAVER1, MICALL2, TTYH3, NUPR1, DENND3, CIMIP1, MAST1, RRP7BP, SIN3B,
RP1-130L23.1, AP1M1, UBA1, HHLA1, MNT, ANKRD13B, SAFB2, ADGRE5, WASH2P, MEIS2, TNRC18P1, NCBP3, RP11-1212A22.4, PNISR, SLC43A2, SLC25A29, HLA-V, TUBGCP6, CYP2C58P, CLIP1, EHBP1L1, SLC35E2B, ZNF445, MT-ND6, TBC1D10C,
SYNGAP1, SRRM4, CAMSAP3, GAK, CHD5, KIAA1328, TBC1D10B, SELENON, PCNT, SF3A2, RNF213, ATN1, PKD1P5, STRN4, THSD7A, MYO18A, TECPR1, UBAP1L, CICP14, GAA, PRRC2B, GPSM1, ASIC1, SHOX2, MYT1,
PILRB, CFAP46, OSBPL5, SLC4A2, SMPD3, ULK1, CSNK1E, SLC22A8, LDB1, SEC16A, NPEPL1, PTPRS, PLEKHG5, RHPN1, NCKAP5L, RBM25, PI4KAP1, ITPR3, CTD-2533G20.1, NOVA2, RHOT2, HOOK2, CELF5, INTS3, FASN,
SCGB3A2, AC025263.3, PAPSS2, CBARP, NEDD4L, RP11-9L18.2, IRF3, RP11-216M21.1, NT5C1A, NRBP2, BAHCC1, ARFGAP1, SUPT5H, AP3D1, SMARCA4, MATCAP1, B4GALNT4, DISP2, GRIN2D, CACNA1H, SDAD1P4, NOPCHAP1, VARS2, OBSCN, NFIC
